# multiple self-healing squamous epithelioma

Organism: Homo sapiens
Source: GenCC gene-disease validity submissions

Genes (1):
- TGFBR1 (transforming growth factor beta receptor 1): moderate (autosomal dominant, Ambry Genetics); definitive (autosomal dominant, ClinGen) PMID:21358634 PMID:22096025; strong (autosomal dominant, Labcorp Genetics (formerly Invitae)) PMID:21358634; supportive (autosomal dominant, Orphanet) PMID:21358634; 1 more

Identifier: MONDO:0007566
